Organism: Mus musculus
Source: Alliance of Genome Resources curated wild-type expression
Aspect: anatomical structure
Further genes annotated only to more specific terms: 3171

Genes expressed here (7):
- Celsr1 (cadherin, EGF LAG seven-pass G-type receptor 1): (TS16, RNA in situ) PMID:11850187
- Celsr2 (cadherin, EGF LAG seven-pass G-type receptor 2): (TS16, RNA in situ) PMID:11850187
- Celsr3 (cadherin, EGF LAG seven-pass G-type receptor 3): (TS16, RNA in situ) PMID:11850187
- Prom1 (prominin 1): (TS15, knock-in reporter) PMID:19718438
- Ptpn12 (protein tyrosine phosphatase, non-receptor type 12): (TS16, RNA in situ) PMID:17070019
- Slc2a4 (solute carrier family 2 (facilitated glucose transporter), member 4): (TS15, immunohistochemistry) PMID:10965149
- Zfp24 (zinc finger protein 24): (TS15, RNA in situ) PMID:19544452

Structure: future brain ventricular layer
Identifier: EMAPA:35362
Parent terms: is a ventricular layer; part of future brain
Child terms with annotated genes: future midbrain ventricular layer (1); future hindbrain ventricular layer (19); future forebrain ventricular layer (3169)
